Organism: Rattus norvegicus
Source: miEAA, miRBase Seed family mature

microRNAs (1):
- rno-miR-374-3p

microRNA set: UUAGCAC
